# Lsamp

Organism: Mus musculus
Source: miEAA, miRTarBase mature

microRNAs (14):
mmu-miR-541-5p mmu-miR-190a-5p mmu-miR-223-3p mmu-miR-24-3p mmu-miR-362-5p mmu-miR-9-5p mmu-let-7b-5p mmu-miR-26a-5p mmu-miR-30e-5p mmu-miR-340-5p mmu-miR-324-3p mmu-miR-301b-3p mmu-miR-17-5p mmu-miR-136-5p
